GO term: prostate gland epithelium morphogenesis
Species: Rattus norvegicus
Database: Gene Ontology annotations
Description: The process in which the anatomical structures of epithelia of the prostate gland are generated and organized. An epithelium consists of closely packed cells arranged in one or more layers, that covers the outer surfaces of the body or lines any internal cavity or tube.
Identifier: GO:0060740
Parent terms: is a morphogenesis of an epithelium; is a developmental process involved in reproduction; part of prostate gland morphogenesis
Child terms with annotated genes: branching involved in prostate gland morphogenesis (13); prostatic bud formation (4); primary prostatic bud elongation (2); prostate epithelial cord elongation (3); prostate glandular acinus morphogenesis (7)
Aspect: biological process
Evidence codes: IMP mutant phenotype; ISO sequence orthology

Genes annotated directly (1):
- Mmp2 (matrix metallopeptidase 2): involved in, IMP PMID:20108352

Genes annotated directly: acts upstream of or within, ISO (11):
Esr2 Cyp7b1 Ar Stat5a Foxa1 Id4 Tnc Rarg Igf1r Notch1 Igf1

Further genes annotated to more specific terms (17):
Bmp4 Cd44 Esr1 Fem1b Fgf10 Fgfr2 Frs2 Gli2 Hoxa13 Hoxb13 Hoxd13 Nkx3-1 Nog Sfrp1 Shh Sox9 Tp63
